choriogonadotropin hormone receptor activity
Homo sapiens, Gene Ontology annotations

Combining with the choriogonadotropin hormone to initiate a change in cell activity.

Identifier: GO:0035472
Synonyms: CG receptor activity; chorio-gonadotrophin receptor activity; chorionic gonadotropin hormone receptor
Parent terms: is a G protein-coupled receptor activity; is a protein-hormone receptor activity
Aspect: molecular function
Evidence codes: IEA electronic annotation; ISS sequence or structural similarity

Genes annotated directly (1):
- LHCGR (luteinizing hormone/choriogonadotropin receptor): enables, ISS; IEA
